Organism: Mus musculus
Source: MSigDB 2026.2.Mm, Mammalian Phenotype Ontology

Members (42):
- Utf1 (undifferentiated embryonic cell transcription factor 1)
- Igf2r (insulin-like growth factor 2 receptor)
- Esx1 (extraembryonic, spermatogenesis, homeobox 1)
- Akt1 (Akt serine/threonine kinase 1)
- Fbxw8 (F-box and WD-40 domain protein 8)
- Igf2bp1 (insulin-like growth factor 2 mRNA binding protein 1)
- Mir127 (microRNA 127)
- Rgcc (regulator of cell cycle)
- Grb10 (growth factor receptor bound protein 10)
- Adm (adrenomedullin)
- H19 (H19, imprinted maternally expressed transcript)
- Slc38a4 (solute carrier family 38, member 4)
- Slc52a3 (solute carrier protein family 52, member 3)
- Phlda2 (pleckstrin homology like domain, family A, member 2)
- Wbp11 (WW domain binding protein 11)
- Alkbh1 (alkB homolog 1, histone H2A dioxygenase)
- Llgl2 (LLGL2 scribble cell polarity complex component)
- Raf1 (Raf1 proto-oncogene, serine/threonine kinase)
- Naa10 (N(alpha)-acetyltransferase 10, NatA catalytic subunit)
- Nrk (Nik related kinase)
- Fos (Fos proto-oncogene, AP-1 transcription factor subunit)
- Ptp4a2 (protein tyrosine phosphatase 4a2)
- Igf2 (insulin-like growth factor 2)
- Pgf (placental growth factor)
- Celf1 (CUGBP, Elav-like family member 1)
- Ada (adenosine deaminase)
- Plac1 (placental specific protein 1)
- Cbs (cystathionine beta-synthase)
- Gpc3 (glypican 3)
- Rtl1 (retrotransposon Gaglike 1)
- Ghr (growth hormone receptor)
- Nipbl (NIPBL cohesin loading factor)
- Plk2 (polo like kinase 2)
- Ssr3 (signal sequence receptor, gamma)
- Meg3 (maternally expressed 3)
- Hdac8 (histone deacetylase 8)
- Cdkn1c (cyclin dependent kinase inhibitor 1C)
- Syde1 (synapse defective 1, Rho GTPase, homolog 1 (C. elegans))
- Mest (mesoderm specific transcript)
- Gjb5 (gap junction protein, beta 5)
- Pon3 (paraoxonase 3)
- Prl7d1 (prolactin family 7, subfamily d, member 1)

Gene list: MP_ABNORMAL_PLACENTA_WEIGHT
any change in the weight of the organ of metabolic interchange between fetus and mother
Exact source: MP:0004257
